CAL-29
Homo sapiens, Enrichr library DepMap WG CRISPR Screens Broad CellLines 2019

Set type: genes whose CRISPR knockout reduces the fitness of a cancer cell line
Resource: https://depmap.org/

Genes (294):
SLX9, RXRA, KIF22, PKD1, ACACA, PAXIP1, MEIS3, MEMO1, GABPB2, GNG5, LARP4, KPNA6, BTBD17, RHBDF1, CHKA, EFR3A, RPL35A, TULP1, FEM1A, CEP55, RBIS, OR7G2, B4GALT3, RARG, SYNCRIP,
COMMD3, ADAT3, C11orf68, RAB7A, VAC14, SLC27A5, TYW1B, PIK3CA, WDR59, DPH2, SAMD4A, MED24, TRPV4, LIN54, GPI, EPC2, ASNS, OR4A5, ERBB2, YAP1, RPL13A, MZF1, PRP4K, SCNM1, KRT17,
PKN2, ZNF506, TBC1D16, CHLSN, DYNC1LI2, OGFR, CASC3, PTP4A2, SNRPA, DDX39B, SPDYE1, WASHC3, SNRPB2, FCHO2, COIL, TSR3, CTDNEP1, TRIM49C, NAGLU, LTBP3, CSNK1D, PPFIA4, GSDMB, COMMD8, HAPLN2,
LIMS1, SLC25A48, TMEM240, COG7, ELOVL1, TBC1D3F, KRT28, XRCC1, ALG5, BPNT1, EML2-AS1, NISCH, C6orf15, VPS4A, VTA1, ADSS2, SMG8, HOMER3, TBC1D28, TUBD1, RASA4, ARPC2, SCGB2A1, WASHC5, NIPBL,
PSMD9, TNS3, SNAP29, LIPE, RAB5C, WWTR1, PDCL, ATIC, MOK, TFPT, PDS5A, RAC3, STX4, MYBPC3, CD27, INS, TEAD3, VPS35L, RHOA, WDR48, LINC02875, RBM4, BORCS5, TIMM17A, ARHGEF7,
VPS54, ANKHD1, ALDH18A1, MAEA, ALG6, ERBB3, ATP5F1A, VPS8, GTF2F1, OPA1, CIT, PAGR1, HNRNPF, C12orf56, CLPS, CRX, PDK2, PITRM1, C1QTNF1, EGLN2, PMM2, UGT2B11, HCRTR1, LARP1, CENPP,
CSH2, MS4A6A, CYFIP1, KMT2D, TRIM28, PALB2, UGP2, LAMTOR1, STK40, MEX3A, PIP5K1A, IHO1, PPIAL4D, TRNP1, ACTG1, RNASEH2A, TMED10, TRAF2, SMURF1, PABIR1, H3C11, DCPS, FLII, STXBP3, GPHRA,
ATP6V0A1, EMC6, DPF2, SPRING1, USP17L5, HAX1, VPS72, RHEB, WRAP53, SAP130, MAD2L1BP, UCHL5, XYLT2, FDFT1, BTAF1, BOLA2, KLF5, PTAR1, TAMALIN, BBLN, CLK2, GGNBP2, AAAS, ACLY, PTDSS1,
SYVN1, SSB, ARMC5, RANBP3, UVRAG, CNEP1R1, WBP1L, GFPT1, GNPNAT1, ALG8, MIB1, CLDN19, MT2A, RYR1, CS, PXN, GTF2H2, MPDU1, B3GAT3, STRA13, H2AC14, DIAPH3, SOX15, CDK4, SLC4A5,
UXS1, ADAR, RBM15, ZC3HC1, EXT2, KLF7, SEPTIN9, VPS45, NPIPB5, HSPA13, ILK, ACTA1, WHAMM, ATP6V0D1, MYO18A, LYSMD1, COMMD5, GOLGA6L10, YJEFN3, RPIA, COMMD4, TEPSIN, SSR2, CATSPER1, SLC2A1,
LEMD2, DNAJB12, TOMM70, CSDE1, WASHC4, PDCD6IP, C19orf25, PRMT7, KNTC1, VTI1A, GRHL2, CA7, RBSN, WDR83OS, PDZK1IP1, MED31, MCRS1, DPH1, TAF6L, PLEKHN1, ANKRD11, KIF20A, TBKBP1, CHST8, BRAP,
TNFSF10, UGCG, VPS26A, CHAMP1, SLC25A19, NPIPA5, SLC35B2, EXT1, COG6, VPS4B, CDC42EP2, DPPA2, MYL4, GATAD2A, FOXL2, PNISR, GPR61, FAAP20, ELP4
